Regulator: Snapc3 (small nuclear RNA activating complex, polypeptide 3)
Species: Mus musculus
Database: RegNetwork

Targets (23):
Bdp1, Polr2f, Polr3g, Polr3f, Lzts1, Brf2, Zfp143, Polr2k, Ttc39b, Polr3a, Polr1c, Polr2h, Snapc1, Polr3b, Polr2e, Polr3k, Polr3d, Snapc2, Tbp, Polr3h, Polr2l, Polr3e, Snapc5
